GO term: S-adenosyl-L-methionine transport
Species: Candida albicans SC5314
Database: Gene Ontology annotations
Description: The directed movement of S-adenosylmethionine, S-(5'-adenosyl)-L-methionine, an important intermediate in one-carbon metabolism, into, out of or within a cell, or between cells, by means of some agent such as a transporter or pore.
Identifier: GO:0015805
Synonyms: S-adenosyl methionine transport; S-adenosylmethionine transport; SAM transport
Parent terms: is a sulfur compound transport
Aspect: biological process
Evidence codes: IMP mutant phenotype

Genes annotated directly (1):
- GAP4 (Gap4p): acts upstream of or within, IMP PMID:28028545
